Phenotype: increased IgE level
Species: Mus musculus
Database: Mouse Genome Informatics, Mammalian Phenotype annotations of single-gene genotypes
Description: greater than normal immunoglobulin class E level
Identifier: MP:0002497
Parent terms: is a increased immunoglobulin level; is a abnormal IgE level

Genes whose perturbation gives this phenotype (87):
- Tg (thyroglobulin): Tg<m4Btlr>/Tg<m4Btlr>
- Il21r (interleukin 21 receptor): Il21r<tm1Kopf>/Il21r<tm1Kopf> PMID:17077330; Il21r<tm1Wjl>/Il21r<tm1Wjl> PMID:12446913; Il21r<tm1Day>/Il21r<tm1Day> PMID:11970879
- Fcer1g (Fc receptor, IgE, high affinity I, gamma polypeptide): Fcer1g<tm1Rav>/Fcer1g<tm1Rav> PMID:9062348
- Tmem79 (transmembrane protein 79): Tmem79<ma>/Tmem79<ma> PMID:24084074
- Il31ra (interleukin 31 receptor A): Il31ra<tm1Ngh>/Il31ra<tm1Ngh> PMID:17353366
- Tnfrsf21 (tumor necrosis factor receptor superfamily, member 21): Tnfrsf21<tm1Vmd>/Tnfrsf21<tm1Vmd> PMID:11714751
- Flg (filaggrin): Flg<ft>/Flg<ft> PMID:19349982; Flg<tm1Amag>/Flg<tm1Amag> PMID:22409988
- Il4ra (interleukin 4 receptor, alpha): Il4ra<tm1Tch>/Il4ra<tm1Tch> PMID:14557412; Il4ra<tm2Tch>/Il4ra<tm2Tch> PMID:19770271; Il4ra<tm3.1Tch>/Il4ra<tm3.1Tch> PMID:20392476
- Rora (RAR-related orphan receptor alpha): Rora<sg>/Rora<sg> PMID:16973978
- Foxp3 (forkhead box P3): Foxp3<tm1Tch>/Y PMID:16275384
- Rabgef1 (RAB guanine nucleotide exchange factor (GEF) 1): Rabgef1<tm1Glli>/Rabgef1<tm1Glli> PMID:15235600
- Retnla (resistin like alpha): Retnla<tm1Mer>/Retnla<tm1Mer> PMID:19349464
- Itgb2 (integrin beta 2): Itgb2<m3Btlr>/Itgb2<m3Btlr>
- Dsg4 (desmoglein 4): Dsg4<lah-J>/Dsg4<lah-J> PMID:10839719
- Traf3ip2 (TRAF3 interacting protein 2): Traf3ip2<tm1.1Lix>/Traf3ip2<tm1.1Lix> PMID:15485634; Traf3ip2<adjm>/Traf3ip2<adjm> PMID:20660351
- Pld4 (phospholipase D family member 4): Pld4<thss>/Pld4<thss> PMID:30679154
- Fcer2a (Fc receptor, IgE, low affinity II, alpha polypeptide): Fcer2a<Hie>/Fcer2a<Hie> PMID:15503007; Fcer2a<tm1Putt>/Fcer2a<+> PMID:8144922; Fcer2a<tm1Max>/Fcer2a<tm1Max> PMID:10508270
- Tnip1 (TNFAIP3 interacting protein 1): Tnip1<tm1.1Pcoh>/Tnip1<tm1.1Pcoh> PMID:21606507; Tnip1<m1Btlr>/Tnip1<m1Btlr>
- Il13ra2 (interleukin 13 receptor, alpha 2): Il13ra2<tm1Gru>/Il13ra2<tm1Gru> PMID:12642602
- Dck (deoxycytidine kinase): Dck<m1Btlr>/Dck<m1Btlr>
- Il2 (interleukin 2): Il2<tm1Hor>/Il2<tm1Hor> PMID:7517363
- Blk (Blk proto-oncogene, Src family tyrosine kinase): Blk<m1Btlr>/Blk<m1Btlr>
- Tcra (T cell receptor alpha chain): Tcra<tm1Mjo>/Tcra<tm1Mjo> PMID:8208291
- Nipal3 (NIPA-like domain containing 3): Nipal3<tm1Pbfd>/Nipal3<tm1Pbfd> PMID:19738379
- Kprp (keratinocyte expressed, proline-rich): Kprp<tm1Msug>/Kprp<+> PMID:30905808
- Ptpn22 (protein tyrosine phosphatase, non-receptor type 22 (lymphoid)): Ptpn22<tm1Achn>/Ptpn22<tm1Achn> PMID:14752163; Ptpn22<tm2Achn>/Ptpn22<tm2Achn> PMID:14752163; Ptpn22<tm1.1Draw>/Ptpn22<tm1.1Draw> PMID:23619366
- Nfkbia (nuclear factor of kappa light polypeptide gene enhancer in B cells inhibitor, alpha): Nfkbia<tm1Fey>/Nfkbia<tm1Fey> PMID:11067893
- Il21 (interleukin 21): Il21<tm1Llit>/Il21<tm1Llit> PMID:16979605
- Il6st (interleukin 6 signal transducer): Il6st<tm1Wme>/Il6st<tm1Wme> PMID:9815272
- Myd88 (myeloid differentiation primary response gene 88): Myd88<tm1Aki>/Myd88<tm1Aki> PMID:16703567
- Col17a1 (collagen, type XVII, alpha 1): Col17a1<tm1Tiin>/Col17a1<tm1Tiin> PMID:25310407
- Enpp3 (ectonucleotide pyrophosphatase/phosphodiesterase 3): Enpp3<tm1Ktak>/Enpp3<tm1Ktak> PMID:25692702
- Ccr7 (C-C motif chemokine receptor 7): Ccr7<tm1Rfor>/Ccr7<tm1Rfor> PMID:10520991
- Lat (linker for activation of T cells): Lat<tm1.1Mal>/Lat<tm1.1Mal> PMID:12065839; Lat<tm1.1Lov>/Lat<tm1.1Lov> PMID:12065840; Lat<tm2.1Mal>/Lat<tm2.1Mal> PMID:12970761
- Relb (Relb proto-oncogene, NFKB subunit): Relb<tm1Brv>/Relb<tm1Brv> PMID:9164938
- Nfkbiz (nuclear factor of kappa light polypeptide gene enhancer in B cells inhibitor, zeta): Nfkbiz<tm1Mamo>/Nfkbiz<tm1Mamo> PMID:15491998; Nfkbiz<tm1Aki>/Nfkbiz<tm1Aki> PMID:18441309
- Jak3 (Janus kinase 3): Jak3<m1Btlr>/Jak3<m1Btlr>
- Lcp2 (lymphocyte cytosolic protein 2): Lcp2<twm>/Lcp2<twm>
- Lax1 (lymphocyte transmembrane adaptor 1): Lax1<tm1Wz>/Lax1<tm1Wz> PMID:15843560
- Abcb1a (ATP-binding cassette, sub-family B member 1A): Abcb1a<tm1Bor>/Abcb1a<tm1Bor> PMID:9820555
- Runx3 (runt related transcription factor 3): Runx3<tm1Yg>/Runx3<tm1Yg> PMID:16027362
- Rasgrp1 (RAS guanyl releasing protein 1): Rasgrp1<tm1.1Wz>/Rasgrp1<tm1.1Wz> PMID:22719950; Rasgrp1<m1Btlr>/Rasgrp1<m1Btlr>
- Cxcr2 (C-X-C motif chemokine receptor 2): Cxcr2<tm1Mwm>/Cxcr2<tm1Mwm> PMID:11801688
- Gm40600 (predicted gene, 40600): Gm40600<em1Cya>/Gm40600<em1Cya> PMID:33987830
- Itk (IL2 inducible T cell kinase): Itk<tm1Ljb>/Itk<tm1Ljb> PMID:19416854; Itk<m1Btlr>/Itk<m1Btlr>
- Lpar2 (lysophosphatidic acid receptor 2): Lpar2<tm1Dgen>/Lpar2<tm1Dgen> PMID:22427635
- Ikzf3 (IKAROS family zinc finger 3): Ikzf3<tm1Kge>/Ikzf3<tm1Kge> PMID:9806640
- Igh (immunoglobulin heavy chain complex): Igh<tm2.1Fwa>/Igh<tm2.1Fwa> PMID:20511552; Igh<tm1.1Vmd>/Igh<tm1.1Vmd> PMID:24019479
- Ccr4 (C-C motif chemokine receptor 4): Ccr4<tm1Pwr>/Ccr4<tm1Pwr> PMID:12154006
- Wipf1 (WAS/WASL interacting protein family, member 1): Wipf1<tm1Geha>/Wipf1<tm1Geha> PMID:11869681
- Asf1b (anti-silencing function 1B histone chaperone): Asf1b<m1Btlr>/Asf1b<m1Btlr>
- Nlrp1a (NLR family, pyrin domain containing 1A): Nlrp1a<m1Btlr>/Nlrp1a<m1Btlr>
- Il10 (interleukin 10): Il10<tm1Cgn>/Il10<tm1Cgn> PMID:10811896
- Sema4b (sema domain, immunoglobulin domain (Ig), transmembrane domain (TM) and short cytoplasmic domain, (semaphorin) 4B): Sema4b<tm1Akum>/Sema4b<tm1Akum> PMID:21270411
- Nfatc2 (nuclear factor of activated T cells, cytoplasmic, calcineurin dependent 2): Nfatc2<tm1Srf>/Nfatc2<tm1Srf> PMID:14573689
- Ppia (peptidylprolyl isomerase A): Ppia<tm1Lubn>/Ppia<tm1Lubn> PMID:15308100
- Stat6 (signal transducer and activator of transcription 6): Stat6<tm1Jni>/Stat6<tm1Jni> PMID:9492006
- Btk (Bruton agammaglobulinemia tyrosine kinase): Btk<vila>/Btk<vila>
- Pigr (polymeric immunoglobulin receptor): Pigr<tm1Ohw>/Pigr<tm1Ohw> PMID:10553061
- Lyn (Lyn proto-oncogene, Src family tyrosine kinase): Lyn<tm1Ard>/Lyn<tm1Ard> PMID:20512127; Lyn<mld4>/Lyn<mld4> PMID:19201855
- Nfkb1 (nuclear factor of kappa light polypeptide gene enhancer in B cells 1, p105): Nfkb1<tm1Brv>/Nfkb1<tm1Brv> PMID:9529315
- Efhd2 (EF hand domain containing 2): Efhd2<tm1(KOMP)Vlcg>/Efhd2<tm1(KOMP)Vlcg> PMID:25092375
- Igh-7 (immunoglobulin heavy chain 7 (heavy chain of IgE)): Igh-7<tm1Gach>/Igh-7<tm1Gach> PMID:18925577
- Ifit2 (interferon-induced protein with tetratricopeptide repeats 2): Ifit2<tm1.1Ebsb>/Ifit2<tm1.1Ebsb> PMID:26263558
- Pik3cd (phosphatidylinositol-4,5-bisphosphate 3-kinase catalytic subunit delta): Pik3cd<m2Btlr>/Pik3cd<m2Btlr>
- Ifitm1 (interferon induced transmembrane protein 1): Ifitm1<tm1.1Ieg>/Ifitm1<tm1.1Ieg> PMID:23115618
- Ighg1 (immunoglobulin heavy constant gamma 1 (G1m marker)): Ighg1<tm1.1Pyu>/Ighg1<+> PMID:23423996; Ighg1<tm1.1Pyu>/Ighg1<tm1.1Pyu> PMID:23423996
- Card11 (caspase recruitment domain family, member 11): Card11<unm>/Card11<unm> PMID:12818157
- Ifng (interferon gamma): Ifng<tm1Ts>/Ifng<tm1Ts> PMID:7908325
- Lepr (leptin receptor): Lepr<m7Btlr>/Lepr<m7Btlr>
- Mmp9 (matrix metallopeptidase 9): Mmp9<tm1Tvu>/Mmp9<tm1Tvu> PMID:14764732
- Pstpip2 (proline-serine-threonine phosphatase-interacting protein 2): Pstpip2<Lupo>/Pstpip2<Lupo> PMID:16397132
- Cabin1 (calcineurin binding protein 1): Cabin1<tm1.1Che>/Cabin1<tm1.1Che> PMID:11714752
- Noa (Naruto Otsuka atrichia): Noa/Noa<+>
- Bcl10 (B cell leukemia/lymphoma 10): Bcl10<m1Btlr>/Bcl10<m1Btlr>
- Dsg3 (desmoglein 3): Dsg3<bal>/Dsg3<bal> PMID:8182278
- Was (Wiskott-Aldrich syndrome): Was<tm1Sbs>/Was<tm1Sbs> PMID:22302739; Was<tm1Sbs>/Y PMID:22302739
- Dock2 (dedicator of cyto-kinesis 2): Dock2<m7Btlr>/Dock2<m7Btlr>
- Bhlhe40 (basic helix-loop-helix family, member e40): Bhlhe40<tm1Tan>/Bhlhe40<tm1Tan> PMID:11668339
- Zap70 (zeta-chain (TCR) associated protein kinase): Zap70<m6Hefl>/Zap70<m6Hefl> PMID:17767948; Zap70<m6Hefl>/Zap70<tm1Weis> PMID:17767948
- Stk4 (serine/threonine kinase 4): Stk4<m1Btlr>/Stk4<m1Btlr>; Stk4<m2Btlr>/Stk4<m2Btlr>
- Il2rb (interleukin 2 receptor, beta chain): Il2rb<tm1Mak>/Il2rb<tm1Mak> PMID:7770771; Il2rb<m2Btlr>/Il2rb<m2Btlr>
- Ctse (cathepsin E): Ctse<tm1Kjy>/Ctse<tm1Kjy> PMID:14769879; Ctse<tm1Kjy>/Ctse<+> PMID:14769879
- Tmem219 (transmembrane protein 219): Tmem219<tm1(KOMP)Vlcg>/Tmem219<tm1(KOMP)Vlcg> PMID:27629921
- Nudcd3 (NudC domain containing 3): Nudcd3<em1(IMPC)Wtsi>/Nudcd3<em1(IMPC)Wtsi> PMID:38787962
- Il25 (interleukin 25): Il25<tm1Anjm>/Il25<tm1Anjm> PMID:16606668
- Fasl (Fas ligand): Fasl<gld>/Fasl<gld> PMID:19794494; Fasl<tm1.1Ast>/Fasl<tm1.1Ast> PMID:19794494
